Organism: Homo sapiens
Source: Alliance of Genome Resources disease annotations
Evidence codes: IAGP association of genotype and phenotype

Associated genes (1):
- LMX1A (LIM homeobox transcription factor 1 alpha): implicated, IAGP

Disease: autosomal dominant nonsyndromic deafness 7
An autosomal dominant nonsyndromic deafness that is characterized by progressive high-tone hearing loss and has material basis in variation in the chromosome region 1q21-q23.
Identifier: DOID:0110591
Synonyms: autosomal dominant deafness 7; AUTOSOMAL DOMINANT NONSYNDROMIC HEARING LOSS 7; DFNA7; LMX1A-RELATED CONDITION; LMX1A-RELATED DISORDERS
Parent terms: is a autosomal dominant nonsyndromic deafness
